Phenotype: decreased tympanic ring size
Species: Mus musculus
Database: Mouse Genome Informatics, Mammalian Phenotype annotations of single-gene genotypes
Description: smaller than average tympanic ring
Identifier: MP:0006020
Synonyms: decreased size of tympanic ring; reduced size of tympanic ring
Parent terms: is a abnormal tympanic ring morphology
Child terms with annotated genes: tympanic ring hypoplasia (4)

Genes whose perturbation gives this phenotype (14):
- Eya1 (EYA transcriptional coactivator and phosphatase 1): Eya1<tm1Rilm>/Eya1<tm1Rilm> PMID:10471511
- Foxc2 (forkhead box C2): Foxc2<tm1Blh>/Foxc2<tm1Blh> PMID:9106663
- Dlx5 (distal-less homeobox 5): Dlx5<tm1Jlr>/Dlx5<tm1Jlr> PMID:10433912; Dlx5<tm1Levi>/Dlx5<tm1Levi> PMID:10433909
- Pitx1 (paired-like homeodomain transcription factor 1): Pitx1<tm1Jdr>/Pitx1<tm1Jdr> PMID:10101115
- Osr2 (odd-skipped related 2): Osr2<tm1Jian>/Osr2<tm1Jian> PMID:19389375
- Gja1 (gap junction protein, alpha 1): Gja1<tm1Kdr>/Gja1<tm1Kdr> PMID:11076975
- Rspo2 (R-spondin 2): Rspo2<tm1Nuv>/Rspo2<tm1Nuv> PMID:21237142
- Chrd (chordin): Chrd<tm1Emdr>/Chrd<tm1Emdr> PMID:12810603
- Eh (hairy ears): Eh/Eh PMID:17520166; Eh/Eh<+> PMID:17520166
- Gsc (goosecoid homeobox): Gsc<tm1Pgr>/Gsc<tm1Pgr> PMID:10512191
- Pax9 (paired box 9): Pax9<tm1Rbal>/Pax9<tm1Rbal> PMID:9732271; Pax9<tm1.1(Osr2)Jian>/Pax9<tm1.1(Osr2)Jian> PMID:21420399
- Fgfr1 (fibroblast growth factor receptor 1): Fgfr1<tm2Jrt>/Fgfr1<tm2Jrt> PMID:12514106
- Dlx6 (distal-less homeobox 6): Dlx6<tm1Jlr>/Dlx6<tm1Jlr> PMID:18697905
- Tbx1 (T-box 1): Tbx1<tm1Dsr>/Tbx1<tm1Dsr> PMID:15469978; Tbx1<tm1.1Dsr>/Tbx1<tm1.1Dsr> PMID:15469978; Tbx1<tm1Pa>/Tbx1<tm1Pa> PMID:15652707

Further genes annotated to more specific terms (2):
- Tcof1 (treacle ribosome biogenesis factor 1)
- Nkx3-2 (NK3 homeobox 2)
